Organism: Homo sapiens
Source: DisGeNET, all sources
Class: Disease or Syndrome

Score below 0.1, mostly text-mined (9):
CAST, F3, IL6, LCN2, SERPINE1, PPID, TNF, PPIF, SMUG1

Disease: Post cardiac arrest syndrome
UMLS: C4285706
